Organism: Rattus norvegicus
Source: miEAA, GO Annotations indirect mature

microRNAs (7):
- rno-miR-24-3p
- rno-miR-34a-5p
- rno-miR-1-3p
- rno-miR-16-5p
- rno-miR-222-3p
- rno-miR-15b-5p
- rno-miR-221-3p

microRNA set: lymphocyte homeostasis (GO:0002260)
